Afebrile seizure
Homo sapiens, DisGeNET, all sources

UMLS: C0863106
Class: Disease or Syndrome

Score below 0.1, mostly text-mined (8):
PCDH19, SCN1A, PRRT2, IL1B, KCNQ2, SCN2A, MARCHF1, ADGRV1
